# paresis

Organism: Mus musculus (genes given as human orthologs)
Source: Harmonizome dataset MPO Gene-Phenotype Associations
Set type: phenotype
Association: gene-phenotype associations from phenotyping studies of knockout mice
Measurement: association by various assays depending on phenotype

partial loss of power of voluntary movement in a muscle through injury or disease of it or its nerve supply (Mammalian Phenotype Ontology, MP_0000754)

Genes (19):
- ATP7A (ATPase copper transporting alpha)
- CCR10 (C-C motif chemokine receptor 10)
- CD86 (CD86 molecule)
- CLN6 (CLN6 transmembrane ER protein)
- CLN8 (CLN8 transmembrane ER and ERGIC protein)
- CNTNAP1 (contactin associated protein 1)
- CX3CR1 (C-X3-C motif chemokine receptor 1)
- DBNL (drebrin like)
- DNM3OS (DNM3 opposite strand/antisense RNA)
- DST (dystonin)
- GALC (galactosylceramidase)
- LAMA2 (laminin subunit alpha 2)
- NCOR2 (nuclear receptor corepressor 2)
- NOTCH3 (notch receptor 3)
- PTPN9 (protein tyrosine phosphatase non-receptor type 9)
- SPART (spartin)
- SPTBN4 (spectrin beta, non-erythrocytic 4)
- TTPA (alpha tocopherol transfer protein)
- VEGFA (vascular endothelial growth factor A)

Link: http://www.informatics.jax.org/searches/Phat.cgi?id=MP:0000754
